# meiotic recombination checkpoint signaling

Organism: Schizosaccharomyces pombe
Source: Gene Ontology annotations
Aspect: biological process
Evidence codes: IGI genetic interaction; IMP mutant phenotype

A signaling process that contributes to a meiotic recombination checkpoint, that acts during late prophase I (pachytene) and prevents segregation of homologous chromosomes until recombination is completed, ensuring proper distribution of the genetic material to the gametes.

Genes annotated directly (3):
- chk1 (protein kinase Chk1): involved in, IMP PMID:29123917
- mek1 (meiosis-specific serine/threonine protein kinase): involved in, IMP PMID:12032093; IGI with cdc25 PMID:12482912
- rad3 (ATR checkpoint kinase Rad3): involved in, IMP PMID:29123917

Identifier: GO:0051598
Synonyms: meiotic recombination checkpoint; pachytene checkpoint; signal transduction involved in meiotic recombination checkpoint
Parent terms: is a meiotic cell cycle checkpoint signaling; is a negative regulation of meiotic nuclear division
